Organism: Homo sapiens
Source: Human Phenotype Ontology gene annotations

Genes with this phenotype in their diseases (6):
- CITED2 (Cbp/p300 interacting transactivator with ED-rich tail 2): Atrial septal defect, sinus venosus type (ORPHA:99105, occasional)
- EMD (emerin): Emery-Dreifuss muscular dystrophy 1, X-linked (OMIM:310300)
- LAMP2 (lysosome associated membrane protein 2): Danon disease (OMIM:300257, 1/2)
- NPPA (natriuretic peptide A): atrial standstill 2 (OMIM:615745)
- TNNI3K (TNNI3 interacting kinase): cardiac conduction disease with or without dilated cardiomyopathy 1 (OMIM:616117)
- TTR (transthyretin): ATTRV122I amyloidosis (ORPHA:85451, very frequent)

Genes in whose patients this phenotype was looked for and not seen (1):
- TGFB3 (transforming growth factor beta 3): arrhythmogenic right ventricular dysplasia 1 (OMIM:107970, 0/1)

Further genes annotated to more specific terms (85):
CAPNS1, ABCC9, TPM1, POPDC2, DTNA, LMNA, DBH, PSEN2, NKX2-6, TLL1, KCNK3, CORIN, XK, KCNE2, ACTN2, FHOD3, CACNA2D1, RRM2B, KIF20A, TNNT2, CLIC2, PRKAG2, TTN, ZFHX3, ACTC1,
GJA5, FLNC, MFAP5, TNNC1, KCNA5, NKX2-5, TNNI3, MYL4, SLC25A4, TAB2, CACNA1C, MYH7, GATA4, MYOZ2, KCNJ3, TWNK, SMAD3, CASQ2, ANK2, SCN5A, KCNJ2, APRT, TBX20, SLC4A3, SCN2B,
DMPK, CAVIN1, NEXN, GNB2, GATA6, NUP155, CACNB2, MT-CYB, GATAD1, TMEM43, KCNQ1, SOX17, CSRP3, TRIM63, LMOD2, KCNJ5, MYPN, NODAL, TBX5, SGO1, KCNH2, SCN1B, RYR2, SCN3B, PITX2,
POLG, LRP12, MYH6, TRDN, KCNE1, HCN4, SCN4B, POLG2, GATA5, PLN

Phenotype: Atrial arrhythmia
A type of supraventricular tachycardia in which the atria are the principal site of electrophysiologic disturbance.
Identifier: HP:0001692
Parent terms: is a Supraventricular arrhythmia
Child terms with annotated genes: Atrial flutter (24); Atrial fibrillation (84); Atrial reentry tachycardia (1); Automatic atrial tachycardia (1); Multifocal atrial tachycardia (1)
